GeneRIF Biological Term Annotations
Organism: Homo sapiens
Source: Harmonizome
Statements describing functions of genes distilled from biomedical publications

## cancerstromal
Genes: ENG, PVR, SPP1

## ofr
Genes: BDNF, MMP9, SHH

## proteinglycan
Genes: CD44, CLEC4G

## d32
This cell line was derived from the third instar larval stage (y v f mal) of dorsal mesothoracic discs. Originated from the Miyake lab. (Experimental Factor Ontology, EFO_0005830)
Genes: CCR2, CCR5

## leftyb
Genes: LEFTY1, LEFTY2

## sin3ahdac
Genes: ING2, SIN3A

## sin3ahistone
Genes: BCL2L11, MECP2, SIN3A

## sin3ahdac1
Genes: HDAC1, SAP18, SMARCB1

## sin3ab
Genes: SIN3A, SIN3B

## chek21100delc
Genes: BRIP1, CHEK2, TP53

## rock2enhanced
Genes: MMP2, ROCK2

## rock2moesin
Genes: MSN, ROCK2

## skp1cul1fbxl3
Genes: CUL1, FBXL3, SKP1

## chek2c1100
Genes: BRCA1, BRCA2, CHEK2

## agingprone
Genes: APP, MAPT

## skp1cul1f
Genes: ANAPC1, PFKFB3, SKP1

## skp1cul1fbw7
Genes: CUL1, FBXW7, SKP1

## agingdependent
Genes: HNF4A, SP1

## agingdelaying
Genes: FOXO3, SIRT3

## skp1fbox
Genes: CUL1, NEDD8, SKP1

## stat3deficient
Genes: IL21, IL2RA, STAT3

## stat3beta
Genes: CSF3R, GH1, RUNX2, STAT3

## stat3microrna
Genes: BMPR2, IL6, STAT3

## stat3signaling
Genes: EGFR, FBLIM1, STAT3

## stat3pias3
Genes: PIAS3, STAT3

## stat3depleted
Genes: IFNG, IL6, STAT3

## stat3lgr4
Genes: LGR4, STAT3

## stat3activating
Genes: IFNAR2, IL21, STAT3, TYK2

## stat3betacatenin
Genes: CTNNB1, STAT3

## stat3ptpn13
Genes: HDAC5, PTPN13, STAT3

